# A2NVP9 (part 4 of 4)

Organism: Homo sapiens
Source: GTRD 20.06
Method: at least one ChIP-seq meta-cluster of the factor in the promoter, -1000 to +100 bp from the transcription start site

Bound genes, continued:
RAB3B, RAB3C, RAB3D, RAB3GAP2, RAB40B, RAB40C, RAB43, RAB4B, RAB5A, RAB5B, RAB5C, RAB5IF, RAB6A, RAB6C-AS1, RAB7A, RAB8A, RAB8B, RABEP1, RABEPK, RABGAP1, RABGAP1L, RABGAP1L-DT, RABGEF1, RABGGTB, RABIF,
RABL3, RABL6, RAC1, RACGAP1, RACK1, RAD1, RAD17, RAD18, RAD21, RAD23A, RAD50, RAD51AP1, RAD51AP2, RAD51B, RAD52, RAD54L, RAD9A, RAD9B, RAE1, RAET1E, RAET1K, RAET1L, RAF1, RAG1, RAI2,
RALB, RALBP1, RALGAPA1, RALGAPB, RALGPS1, RALY, RALYL, RAMAC, RANBP1, RANBP10, RANBP17, RANBP2, RANBP3, RANBP3-DT, RANBP3L, RANBP6, RANGRF, RAP1GAP2-AS1, RAP2B, RAPGEF1, RAPGEF3, RAPGEF4, RAPGEF5, RAPGEF6, RAPH1,
RARA, RARS1, RARS2, RASA1, RASAL2, RASAL2-AS1, RASD1, RASGEF1B, RASGRF1, RASSF3, RASSF3-AS1, RASSF7, RASSF9, RAVER1, RB1, RB1-DT, RB1CC1, RBAK, RBAK-RBAKDN, RBBP4, RBBP5, RBBP6, RBBP7, RBBP8, RBBP8NL,
RBBP9, RBCK1, RBFOX1, RBFOX2, RBIS, RBKS, RBL1, RBL2, RBM10, RBM12, RBM14, RBM14-RBM4, RBM15, RBM15-AS1, RBM15B, RBM17, RBM18, RBM19, RBM22, RBM23, RBM25, RBM27, RBM27-POU4F3, RBM28, RBM3,
RBM34, RBM38, RBM39, RBM4, RBM42, RBM45, RBM47, RBM48, RBM4B, RBM5, RBM6, RBM8A, RBMS2, RBMS3, RBMX, RBMX2P1, RBMXL1, RBMY2FP, RBMY2KP, RBMY2MP, RBPJ, RBPMS, RBSN, RBX1, RC3H2,
RCAN1, RCC2P4, RCE1, RCHY1, RCL1, RCN1, RCN2, RCOR1, RCOR2, RCOR3, RDH10-AS1, RDH13, RDH16, RDX, RECQL, RECQL4, RECQL5, REEP1, REEP4, REEP5, REEP6, REL-DT, RELA, RELCH, RELN,
RELT, REP15, REPIN1, RER1, RERE, RESF1, RETREG1-AS1, RETREG3, RETSAT, REV1, REV3L, REXO1, REXO2, REXO4, REXO5, RF02164, RFC1, RFC2, RFC3, RFC4, RFC5, RFESD, RFFL, RFK, RFNG,
RFT1, RFTN1, RFWD3, RFX1, RFX2, RFX3, RFX4, RFXANK, RGL1, RGL2, RGMB, RGMB-AS1, RGP1, RGPD2, RGS1, RGS12, RGS17, RGS3, RGS5, RGS9BP, RGSL1, RHBDD2, RHBDD3, RHBDF1, RHBDL2,
RHCE, RHEB, RHEBL1, RHEX, RHOBTB2, RHOBTB2-AS1, RHOBTB3, RHOC, RHOF, RHOH, RHOQ, RHOT1, RHOT2, RHPN1, RHPN1-AS1, RHPN2, RIBC1, RIC3, RIC8A, RIC8B, RICTOR, RIDA, RIF1, RIGI, RILP,
RIMOC1, RIMS1, RIMS2, RING1, RINT1, RIOK2, RIOK3, RIOX2, RIPK2, RIPK4, RIPOR2, RIT1, RITA1, RLF, RLIM, RMC1, RMDN1, RMDN3, RMI1, RMI2, RMND1, RMND5A, RMND5B, RMP24, RN7SK,
RN7SKP114, RN7SKP115, RN7SKP12, RN7SKP175, RN7SKP194, RN7SKP195, RN7SKP212, RN7SKP220, RN7SKP223, RN7SKP244, RN7SKP295, RN7SKP68, RN7SL104P, RN7SL127P, RN7SL144P, RN7SL169P, RN7SL2, RN7SL211P, RN7SL300P, RN7SL309P, RN7SL342P, RN7SL346P, RN7SL356P, RN7SL375P, RN7SL41P,
RN7SL423P, RN7SL42P, RN7SL494P, RN7SL498P, RN7SL51P, RN7SL521P, RN7SL525P, RN7SL551P, RN7SL575P, RN7SL58P, RN7SL670P, RN7SL688P, RN7SL736P, RN7SL774P, RN7SL813P, RN7SL815P, RN7SL832P, RNA5SP108, RNA5SP150, RNA5SP160, RNA5SP21, RNA5SP223, RNA5SP237, RNA5SP277, RNA5SP29,
RNA5SP293, RNA5SP324, RNA5SP347, RNA5SP353, RNA5SP371, RNA5SP40, RNA5SP44, RNA5SP440, RNA5SP442, RNA5SP456, RNA5SP474, RNA5SP512, RNA5SP60, RNA5SP89, RNA5SP90, RNA5SP91, RNASE12, RNASEH1, RNASEH1-DT, RNASEH2A, RNASEH2B, RNASEH2C, RNASEK, RNASEK-C17orf49, RNASET2,
RND3, RNF10, RNF111, RNF113A, RNF114, RNF121, RNF123, RNF126, RNF128, RNF13, RNF130, RNF135, RNF138, RNF139, RNF139-DT, RNF141, RNF144B, RNF145, RNF146, RNF152, RNF166, RNF167, RNF168, RNF181, RNF182,
RNF185, RNF186, RNF187, RNF19A, RNF19B, RNF213-AS1, RNF214, RNF216, RNF220, RNF224, RNF225, RNF227, RNF24, RNF25, RNF26, RNF31, RNF32, RNF32-DT, RNF34, RNF38, RNF4, RNF41, RNF43, RNF44, RNF5,
RNF6, RNF7, RNFT1, RNFT1-DT, RNFT2, RNH1, RNMT, RNPC3, RNPC3-DT, RNPS1, RNU1-1, RNU1-108P, RNU1-142P, RNU105C, RNU11, RNU12, RNU2-17P, RNU2-19P, RNU2-54P, RNU2-5P, RNU2-63P, RNU4-1, RNU4-12P, RNU4-67P, RNU4-75P,
RNU4-86P, RNU4-91P, RNU5A-1, RNU5A-8P, RNU5B-1, RNU5D-1, RNU5E-1, RNU5E-9P, RNU6-1, RNU6-1006P, RNU6-1008P, RNU6-1016P, RNU6-1047P, RNU6-107P, RNU6-1136P, RNU6-1144P, RNU6-1167P, RNU6-117P, RNU6-1181P, RNU6-1190P, RNU6-122P, RNU6-1233P, RNU6-125P, RNU6-1260P, RNU6-1261P,
RNU6-1309P, RNU6-1318P, RNU6-1334P, RNU6-1336P, RNU6-151P, RNU6-161P, RNU6-170P, RNU6-174P, RNU6-178P, RNU6-193P, RNU6-205P, RNU6-243P, RNU6-246P, RNU6-308P, RNU6-32P, RNU6-360P, RNU6-361P, RNU6-40P, RNU6-426P, RNU6-450P, RNU6-535P, RNU6-551P, RNU6-563P, RNU6-582P, RNU6-652P,
RNU6-669P, RNU6-673P, RNU6-697P, RNU6-730P, RNU6-744P, RNU6-775P, RNU6-784P, RNU6-800P, RNU6-806P, RNU6-864P, RNU6-89P, RNU6-923P, RNU6-92P, RNU6-952P, RNU6-972P, RNU6ATAC, RNU7-1, RNU7-115P, RNU7-116P, RNU7-156P, RNU7-159P, RNU7-18P, RNU7-195P, RNU7-27P, RNU7-43P,
RNU7-55P, RNU7-59P, RNU7-65P, RNU7-71P, RNU7-8P, RNVU1-18, RNVU1-21, RNVU1-22, RNVU1-27, RNVU1-28, RNVU1-2A, RNVU1-31, RNVU1-6, RNY1P10, RNY3P12, RNY3P2, RNY3P4, RNY3P7, RNY4P20, RO60, ROBO1, ROBO3, ROCK1, ROCK2, ROGDI,
ROR1, ROR1-AS1, RORA, RORA-AS1, RORC, ROS1, RP1, RP9, RPA1, RPA2, RPA3, RPAIN, RPAP1, RPE, RPE65, RPEP5, RPGR, RPGRIP1, RPGRIP1L, RPH3A, RPIA, RPL10A, RPL10AP6, RPL10P11, RPL10P15,
RPL10P7, RPL12, RPL13, RPL13A, RPL13AP17, RPL13P5, RPL17, RPL17-C18orf32, RPL17P29, RPL17P6, RPL18, RPL18A, RPL19P14, RPL21P106, RPL21P116, RPL21P2, RPL21P42, RPL21P67, RPL21P74, RPL21P99, RPL22, RPL23, RPL23A, RPL23AP79, RPL24,
RPL24P8, RPL26, RPL26L1, RPL26L1-AS1, RPL26P8, RPL27, RPL27A, RPL29, RPL3, RPL32, RPL32P3, RPL32P30, RPL34P29, RPL35, RPL35A, RPL35AP18, RPL36, RPL36A, RPL36A-HNRNPH2, RPL36AL, RPL36AP21, RPL37, RPL37P25, RPL38, RPL39,
RPL4, RPL41, RPL4P5, RPL5, RPL5P7, RPL6, RPL6P27, RPL7A, RPL7AP26, RPL7AP35, RPL7AP38, RPL7AP40, RPL7AP47, RPL7L1, RPL7L1P12, RPL7P30, RPL7P7, RPL8, RPL9, RPL9P15, RPLP0, RPLP2, RPN1, RPN2, RPP14,
RPP30, RPP40, RPPH1, RPRD1A, RPRD1B, RPS10, RPS10-NUDT3, RPS10P8, RPS11, RPS12, RPS12P29, RPS13, RPS14, RPS15, RPS15A, RPS15AP11, RPS15P1, RPS16, RPS17, RPS17P13, RPS18, RPS19, RPS19BP1, RPS2, RPS20,
RPS20P23, RPS21, RPS21-DT, RPS23, RPS24P12, RPS25, RPS26, RPS26P12, RPS27, RPS27AP19, RPS28, RPS29, RPS3, RPS3A, RPS3AP11, RPS3AP28, RPS3AP9, RPS3P2, RPS4XP16, RPS4XP18, RPS4Y1, RPS5, RPS5P5, RPS6, RPS6KA1,
RPS6KA2, RPS6KA5, RPS6KB2, RPS7, RPS8, RPSA, RPSAP23, RPSAP31, RPSAP54, RPTOR, RPUSD1, RPUSD2, RPUSD3, RPUSD4, RRAGA, RRAGC, RRAGC-DT, RRAGD, RRAS, RRBP1, RRBP1P1, RREB1, RRM1, RRN3, RRP1,
RRP15, RRP1B, RRP36, RRP7BP, RRP8, RRP9, RRS1, RRS1-DT, RSAD1, RSBN1, RSBN1L, RSF1, RSPH4A, RSPRY1, RSRC1, RSRC2, RTBDN, RTCA, RTCB, RTEL1, RTEL1-TNFRSF6B, RTF2, RTKN2, RTL6, RTN4,
RTN4IP1, RTRAF, RTTN, RUBCN, RUFY1, RUFY2, RUFY3, RUMY1, RUMY2, RUNX1T1, RUSC2, RUSF1, RUSF1-DT, RUVBL1, RUVBL2, RWDD1, RXRA, RXYLT1, S100A11, S100A4, S100PBP, SAAL1, SAC3D1, SACK1A-AS1, SACK1D,
SACM1L, SACS, SAMD11, SAMD13, SAMD4B, SAMD8, SAMM50, SAMMSON, SAMTOR, SAP130, SAP30, SAP30BP, SAP30L, SAP30L-AS1, SAPCD2, SAR1A, SAR1B, SARAF, SARM1, SARNP, SARS2, SART1, SART3, SASS6, SAT1,
SAT1-DT, SATB1, SATB2, SAXO1, SAXO2, SAXO4, SAXO6, SBDS, SBDSP1, SBF2, SBF2-AS1, SBNO1, SBNO2, SBSPON, SCAANT1, SCAF1, SCAF11, SCAF8, SCAI, SCAMP1-AS1, SCAMP2, SCAMP3, SCAMP4, SCAMP5, SCAND1,
SCAND3, SCAND3-AS1, SCAP, SCARB2, SCARNA1, SCARNA16, SCARNA17, SCARNA2, SCAT8, SCFD1, SCFD2, SCG3, SCG5, SCGB1D2, SCGB2A1, SCGB2B2, SCLY, SCMH1, SCN3B, SCN4B, SCNN1A, SCNN1D, SCNN1G, SCO1, SCP2,
SCRIB, SCUBE2, SCYL1, SCYL2, SCYL3, SDAD1, SDAD1P1, SDC2, SDCCAG8, SDE2, SDF2, SDF2L1, SDF4, SDHAF2, SDHAF3, SDHAP2, SDHD, SDK1, SDK2, SDR16C6P, SDR39U1, SDR9C7, SDSL, SEC11A, SEC11C,
SEC13, SEC14L1, SEC14L2, SEC1P, SEC22A, SEC22B, SEC22C, SEC23B, SEC23IP, SEC24B, SEC24B-AS1, SEC24C, SEC24D, SEC31A, SEC61A1, SEC61A2, SEC61B, SEC61G, SEC61G-DT, SEC62, SECISBP2, SECISBP2L, SEL1L, SELE, SELENBP1,
SELENOF, SELENOH, SELENOI, SELENOK, SELENOM, SELENOO, SELENOOLP, SELENOS, SELENOT, SEM1, SEMA3C, SEMA3E, SEMA4A, SEMA4B, SEMA4D, SEMA5B, SEMA6A, SEMA6C, SENP1, SENP2, SENP3, SENP5, SENP6, SENP8, SEPSECS,
SEPTIN11, SEPTIN2, SEPTIN7, SEPTIN7-DT, SEPTIN7P13, SEPTIN7P2, SEPTIN7P8, SEPTIN7P9, SEPTIN9, SERGEF, SERINC2, SERINC4, SERP1, SERPINB5, SERPINB6, SERPINI1, SERTAD1, SERTAD2, SERTAD3, SERTAD3-AS1, SESN1, SETBP1, SETD1A, SETD2, SETD3,
SETD4, SETD5, SETD9, SETDB1, SETDB2, SETX, SF1, SF3A1, SF3A2, SF3A3, SF3B2, SF3B3, SF3B4, SF3B5, SF3B6, SFI1, SFPQ, SFR1, SFSWAP, SFT2D2, SFXN1, SFXN4, SFXN5, SGCB, SGF29,
SGK1, SGK3, SGMS1, SGMS2, SGO1, SGO2, SGPL1, SGSM1, SGTA, SGTB, SH2B1, SH2D3C, SH2D4A, SH3BGR, SH3BGRL, SH3BP2, SH3BP4, SH3D19, SH3GL1, SH3GL3, SH3GLB1, SH3PXD2B, SH3RF1, SH3TC1, SH3TC2,
SH3TC2-DT, SH3YL1, SHANK2, SHARPIN, SHB, SHBG, SHC1, SHC4, SHFL, SHISA4, SHISA5, SHKBP1, SHLD3, SHMT1, SHPK, SHPRH, SHQ1, SHROOM1, SHROOM3, SI, SIAE, SIDT2, SIGMAR1, SIK3, SIKE1,
SIL1, SIN3A, SIN3B, SIPA1L1, SIPA1L3, SIRAL1, SIRAL2, SIRPG, SIRT1, SIRT2, SIRT3, SIRT4, SIRT6, SIRT7, SIVA1, SIX5, SKA1, SKA2, SKA3, SKAP2, SKIC2, SKIC3, SKIC8, SKIL, SKP1,
SKP2, SLAIN2, SLBP, SLC10A3, SLC10A6, SLC11A2, SLC12A1, SLC12A6, SLC12A9, SLC12A9-AS1, SLC14A2, SLC15A2, SLC15A4, SLC16A1, SLC16A14, SLC16A3, SLC17A3, SLC17A4, SLC19A1, SLC19A2, SLC1A1, SLC1A2, SLC20A2, SLC22A10, SLC22A11,
SLC22A16, SLC22A17, SLC22A23, SLC22A24, SLC22A5, SLC24A1, SLC24A4, SLC25A1, SLC25A10, SLC25A11, SLC25A12, SLC25A14, SLC25A16, SLC25A17, SLC25A18, SLC25A19, SLC25A1P5, SLC25A22, SLC25A23, SLC25A24, SLC25A25, SLC25A26, SLC25A27, SLC25A28, SLC25A29,
SLC25A3, SLC25A32, SLC25A33, SLC25A36, SLC25A37, SLC25A4, SLC25A42, SLC25A43, SLC25A44, SLC25A45, SLC25A5, SLC25A5-AS1, SLC25A51, SLC25A53, SLC25A6, SLC25A6P6, SLC26A2, SLC26A6, SLC27A3, SLC27A5, SLC28A2-AS1, SLC2A1, SLC2A4, SLC2A5, SLC2A8,
SLC2A9, SLC2A9-AS1, SLC30A1, SLC30A10, SLC30A4, SLC30A5, SLC30A6, SLC30A6-DT, SLC30A9, SLC31A1, SLC33A1, SLC33A2, SLC35A3, SLC35A4, SLC35A5, SLC35B1, SLC35C1, SLC35D4, SLC35E1, SLC35E2B, SLC35F1, SLC35F2, SLC35F5, SLC35H1, SLC36A1,
SLC36A4, SLC37A4, SLC38A1, SLC38A11, SLC38A12, SLC38A2, SLC38A4-AS1, SLC38A6, SLC38A7, SLC38A9, SLC39A1, SLC39A11, SLC39A13, SLC39A14, SLC39A3, SLC39A6, SLC39A9, SLC3A2, SLC41A1, SLC41A2, SLC41A3, SLC41A3-AS1, SLC43A1, SLC44A1, SLC44A2,
SLC44A3-AS1, SLC44A4, SLC45A2, SLC45A4, SLC47A1, SLC48A1, SLC4A1AP, SLC4A1APP2, SLC4A2, SLC4A5, SLC4A8, SLC4A9, SLC50A1, SLC52A2, SLC5A1, SLC5A4-AS1, SLC5A6, SLC5A8, SLC60A1, SLC60A2, SLC60A2-DT, SLC61A1, SLC66A2, SLC67A1, SLC6A11,
SLC6A14, SLC6A17-AS1, SLC6A3, SLC6A4, SLC6A6, SLC71A1, SLC71A2, SLC71A3P, SLC75A1, SLC7A11, SLC7A2, SLC7A6, SLC7A6OS, SLC7A8, SLC8B1, SLC9A1, SLC9A2, SLC9A5, SLC9A6, SLC9B1, SLC9B2, SLC9D1, SLCO1A2, SLCO1B3, SLCO4A1,
SLEAR, SLF1, SLF2, SLFN5, SLIRP, SLITRK6, SLK, SLMAP, SLTM, SLU7, SLX4IP, SLX9, SMAD1, SMAD2, SMAD3, SMAD3-AS1, SMAD5, SMAD6, SMAP1, SMARCA2, SMARCA4, SMARCAD1, SMARCAD1-DT, SMARCAL1, SMARCD2,
SMARCE1, SMARCE1P1, SMC1A, SMC2, SMC3, SMC4, SMC5, SMC6, SMCO4, SMCR8, SMG1P3, SMG5, SMG6, SMG7, SMG7-AS1, SMG8, SMIM10L1, SMIM12, SMIM13, SMIM14, SMIM14-DT, SMIM15, SMIM19, SMIM2-AS1, SMIM20,
SMIM26, SMIM30, SMIM31, SMIM47, SMIM7, SMNDC1, SMOC1, SMOX, SMPD1, SMPD4, SMPDL3B, SMTN, SMU1, SMURF2, SMYD3, SMYD4, SNAI1, SNAI2, SNAI3-AS1, SNAP23, SNAP29, SNAP47, SNAPC2, SNAPC3, SNAPC4,
SNAPC5, SNAPIN, SNCA, SNCAIP-AS3, SND1, SNF8, SNHG1, SNHG10, SNHG11, SNHG12, SNHG15, SNHG16, SNHG17, SNHG20, SNHG25, SNHG29, SNHG31, SNHG33, SNHG7, SNIP1, SNORA13, SNORA16A, SNORA21, SNORA30B, SNORA38,
SNORA48, SNORA50C, SNORA60, SNORA73A, SNORA74, SNORA78, SNORA80D, SNORD101, SNORD104, SNORD114-1, SNORD114-11, SNORD12C, SNORD13, SNORD15A, SNORD19, SNORD25, SNORD26, SNORD27, SNORD38A, SNORD38B, SNORD38D, SNORD42B, SNORD43, SNORD46, SNORD54,
SNORD55, SNORD58B, SNORD59A, SNORD71, SNRNP200, SNRNP25, SNRNP27, SNRNP35, SNRNP40, SNRNP70, SNRPA, SNRPA1, SNRPA1-DT, SNRPB, SNRPB2, SNRPC, SNRPD1, SNRPD2, SNRPD3, SNRPE, SNRPF, SNRPF-DT, SNRPG, SNUPN, SNW1,
SNX1, SNX10, SNX11, SNX12, SNX14, SNX15, SNX17, SNX18, SNX19, SNX25, SNX29, SNX30, SNX30-DT, SNX33, SNX5, SNX8, SOCS2, SOCS4, SOCS5, SOCS7, SOD2, SON, SORBS2, SORBS3, SORL1,
SORT1, SOS1, SOWAHB, SOX17, SOX2-OT, SOX6, SOX9-AS1, SP1, SP2, SP3, SP4, SPA17, SPACA6, SPACA9, SPAG1, SPAG5, SPAG7, SPAG8, SPAG9, SPAM1, SPAST, SPATA1, SPATA17, SPATA20, SPATA24,
SPATA31B1P, SPATA31G1, SPATA33, SPATA7, SPATC1L, SPATS2L, SPC24, SPC25, SPCS1, SPCS2, SPDEF, SPDL1, SPECC1, SPECC1L, SPECC1L-ADORA2A, SPEF2, SPESP1, SPG11, SPHK2, SPICE1, SPIDR, SPINDOC, SPINT3, SPIRE1, SPMIP10,
SPMIP4, SPNS1, SPNS2, SPOCK1, SPON2, SPOPL, SPOUT1, SPPL2B, SPPL3, SPRED1, SPRED2, SPRING1, SPRTN, SPRY1, SPRYD3, SPRYD4, SPRYD7, SPSB1, SPSB3, SPTAN1, SPTLC1, SPTLC2, SPTY2D1, SPX, SQLE,
SQLE-DT, SQOR, SQSTM1, SRA1, SRBD1, SRC, SRCAP, SRD5A3-AS1, SREBF1, SREBF2, SREK1, SREK1IP1, SRF, SRFBP1, SRGAP2, SRGAP2C, SRGAP3, SRI, SRM, SRP14, SRP14-DT, SRP19, SRP68, SRP72, SRP72P2,
SRP9, SRPK1, SRPRA, SRR, SRRD, SRRM1, SRRM5, SRRT, SRSF1, SRSF10, SRSF11, SRSF2, SRSF4, SRSF5, SRSF7, SRSF8, SRSF9, SRXN1, SS18, SS18L1, SS18L2, SSBP1, SSBP2, SSBP3, SSBP4,
SSH2, SSH3, SSNA1, SSR1, SSR3, SSR4, SSR4P1, SSRP1, SSTR5, SSTR5-AS1, SSU72, SSU72-AS1, SSX2IP, ST13, ST18-AS3, ST20, ST20-MTHFS, ST3GAL1, ST3GAL3, ST3GAL6, ST6GALNAC1, ST6GALNAC4, ST7-AS1, ST7-AS2, ST7-OT4,
ST7L, ST8SIA1, ST8SIA3, ST8SIA6-AS1, STAG3, STAG3L4, STAG3L5P, STAM, STAM-DT, STAM2, STAP1, STAP2, STARD10, STARD13, STARD13-AS, STARD3, STARD3NL, STARD4, STARD5, STARD7, STARD9, STAT1, STAT2, STAT3, STAT5B,
STAT6, STAU1, STAU2-AS1, STEAP1, STEAP2, STEAP4, STEEP1, STIL, STIM1, STIP1, STK11, STK11IP, STK16, STK17A, STK25, STK32C, STK35, STK36, STK38L, STK4, STK4-DT, STK40, STKLD1, STMN3, STMP1,
STN1, STOML1, STOML2, STON2, STPG1, STPG3, STRADB, STRBP, STRIP1, STRN3, STT3A, STT3A-AS1, STT3B, STX10, STX16, STX16-NPEPL1, STX18, STX18-AS1, STX19, STX5, STX5-DT, STX7, STX8, STXBP1, STXBP3,
STXBP4, STXBP5-AS1, STYK1, STYX, STYXL1, STYXL2, SUB1, SUCLG1, SUCLG2, SUCLG2-DT, SUCO, SUDS3, SUFU, SUGCT, SUGCT-AS1, SUGT1, SUGT1-DT, SUGT1P1, SUGT1P3, SULT1C4, SULT2B1, SUMF2, SUMO1, SUMO2, SUMO2P14,
SUMO2P19, SUN1, SUN2, SUOX, SUPT4H1, SUPT5H, SUPT6H, SUPT7L, SUPV3L1, SURF1, SURF2, SURF4, SUSD6, SV2C, SVIL, SVIL-AS1, SVIP, SWAP70, SWI5, SWSAP1, SYBU, SYCE2, SYF2, SYNE1, SYNE2,
SYNE4, SYNGR2, SYNJ1, SYNJ2BP, SYNJ2BP-COX16, SYNRG, SYPL1, SYT4, SYT7, SYTL1, SYTL5, SYVN1, SZRD1, SZT2, TACC1, TACC2, TACC3, TACO1, TACR1, TACR1-AS1, TACSTD2, TADA1, TADA2A, TADA3, TAF1,
TAF10, TAF11, TAF12, TAF13, TAF15, TAF1A, TAF1A-AS1, TAF1B, TAF1C, TAF2, TAF3, TAF5, TAF5L, TAF6, TAF8, TAF9, TAFA2, TAGLN2, TAMALIN, TAMM41, TANC1, TANGO2, TANGO6, TANK, TAOK1,
TAOK2, TAOK3, TAPT1, TARBP1, TARBP2, TARDBP, TARDBPP2, TARS1, TARS2, TAS1R1, TASOR, TASOR2, TASP1, TATDN1, TATDN2, TATDN3, TAX1BP1, TAX1BP1-AS1, TBC1D1, TBC1D10A, TBC1D10B, TBC1D13, TBC1D14, TBC1D15, TBC1D16,
TBC1D17, TBC1D19, TBC1D2, TBC1D22A, TBC1D22B, TBC1D23, TBC1D24, TBC1D25, TBC1D2B, TBC1D30, TBC1D31, TBC1D32, TBC1D5, TBC1D8, TBC1D8-AS1, TBC1D9, TBCB, TBCC, TBCCD1, TBCD, TBCEL, TBCK, TBKBP1, TBL1X, TBL1XR1,
TBL2, TBL3, TBP, TBPL1, TBR1, TBX1, TBX19, TBX3, TBXAS1, TCAIM, TCEA1, TCEAL1, TCEANC2, TCERG1, TCF12, TCF19, TCF3, TCF4, TCF7L2, TCHP, TCL1A, TCP1, TCP11L1, TCP11L2, TCTN1,
TCTN2, TCTN3, TDG, TDP1, TDP2, TDRD3, TDRKH, TDRKH-AS1, TDRP, TEAD1, TEC, TECPR1, TECPR2, TECR, TEDC1, TEDC2, TEF, TEFM, TEKT3, TELO2, Telomerase-vert, TEN1, TEN1-CDK3, TENM2, TENT2,
TENT4A, TENT4B, TEPSIN, TERC, TERF1, TERF2, TES, TESC, TESK1, TESK2, TEX10, TEX15, TEX2, TEX26, TEX261, TEX264, TEX36, TEX38, TFAM, TFAP2A, TFAP2C, TFAP4, TFB2M, TFDP2, TFF1,
TFF3, TFIP11, TFIP11-DT, TFPT, TFRC, TG, TGDS, TGFA, TGFBI, TGFBR1, TGFBR3, TGIF1, TGM7, TGOLN2, TGS1, THADA, THAP1, THAP10, THAP12, THAP3, THAP4, THAP5, THAP7, THAP7-AS1, THAP9,
THAP9-AS1, THBS1, THBS3, THBS4, THEM4, THG1L, THNSL2, THOC1, THOC5, THOC6, THOP1, THRAP3, THSD4, THTPA, THUMPD1, THUMPD3, THUMPD3-AS1, THYN1, TIA1, TICAM1, TICRR, TIFA, TIGAR, TIGD1, TIGD2,
TIGD3, TIGD4, TIGD5, TIGD7, TIMM10, TIMM10B, TIMM13, TIMM17A, TIMM21, TIMM22, TIMM23, TIMM23B, TIMM29, TIMM44, TIMM50, TIMM8B, TIMM9, TIMMDC1, TINAGL1, TINF2, TIPARP, TIPE1, TIPIN, TIPRL, TJAP1,
TJP2, TJP3, TK1, TKFC, TLCD1, TLCD3A, TLCD3B, TLCD5, TLE1, TLE1-DT, TLE3, TLE4, TLE5, TLE6, TLK2, TLL2, TLN1, TLN2, TLR5, TM2D1, TM2D3, TM4SF1, TM4SF1-AS1, TM7SF2, TM7SF3,
TM9SF1, TM9SF2, TM9SF4, TMA16, TMA7, TMBIM6, TMC1, TMC4, TMCC1, TMCC2, TMCO1, TMCO5A, TMCO6, TMED1, TMED2, TMED3, TMED7, TMED7-TICAM2, TMEM100, TMEM101, TMEM105, TMEM109, TMEM116, TMEM117, TMEM120A,
TMEM120B, TMEM121B, TMEM125, TMEM126A, TMEM126B, TMEM127, TMEM128, TMEM129, TMEM131, TMEM131L, TMEM132A, TMEM134, TMEM135, TMEM138, TMEM140, TMEM141, TMEM144, TMEM147, TMEM147-AS1, TMEM14A, TMEM14B, TMEM14B-DT, TMEM14C, TMEM150A, TMEM154,
TMEM160, TMEM161A, TMEM161B, TMEM161B-DT, TMEM165, TMEM167A, TMEM167B, TMEM168, TMEM170A, TMEM175, TMEM18, TMEM183A, TMEM184A, TMEM185B, TMEM186, TMEM198, TMEM198B, TMEM201, TMEM203, TMEM204, TMEM205, TMEM207, TMEM208, TMEM209, TMEM210,
TMEM212, TMEM214, TMEM217, TMEM218, TMEM222, TMEM223, TMEM229A, TMEM230, TMEM231, TMEM232, TMEM237, TMEM238L, TMEM242, TMEM245, TMEM248, TMEM25, TMEM250, TMEM254, TMEM258, TMEM260, TMEM263, TMEM266, TMEM273, TMEM30A-DT, TMEM33,
TMEM38A, TMEM39A, TMEM41A, TMEM41B, TMEM45A, TMEM50B, TMEM52, TMEM53, TMEM54, TMEM59, TMEM60, TMEM62, TMEM63C, TMEM64, TMEM67, TMEM68, TMEM69, TMEM70, TMEM72, TMEM79, TMEM86A, TMEM87A, TMEM87B, TMEM8B, TMEM9,
TMEM94, TMEM97, TMEM9B, TMF1, TMOD3, TMPO, TMPOP2, TMPRSS11B, TMPRSS11E, TMPRSS11F, TMPRSS13, TMPRSS3, TMSB10, TMT1A, TMTC1, TMTC2, TMTC4, TMUB2, TMX2, TMX2-CTNND1, TMX3, TMX4, TNFAIP1, TNFAIP2, TNFAIP3,
TNFAIP8, TNFRSF10A, TNFRSF10A-DT, TNFRSF10B, TNFRSF17, TNFRSF1A, TNFRSF21, TNFSF13, TNFSF18, TNFSF4, TNIP1, TNIP2, TNK1, TNK2, TNKS, TNPO1, TNPO2, TNPO3, TNRC18, TNRC6A, TNRC6B, TNRC6C, TNS2, TOB1, TOB1-AS1,
TOB2, TOE1, TOGARAM1, TOLLIP, TOLLIP-DT, TOM1, TOM1L2, TOMM20, TOMM20P3, TOMM22, TOMM40, TOMM40L, TOMM5, TOMM6, TOMM70, TONSL, TOP2A, TOP2B, TOP3A, TOP3B, TOP6BL, TOPBP1, TOPORS, TOR1A, TOR1AIP1,
TOR1B, TOX4, TP53, TP53BP1, TP53BP2, TP53I11, TP53INP1, TP53INP2, TP53RK, TP53TG1, TP53TG5, TPCN1, TPD52, TPD52L1, TPD52L2, TPGS1, TPGS2, TPH1, TPI1P2, TPK1, TPM3, TPM4, TPMT, TPP1, TPP2,
TPPP, TPR, TPRA1, TPRG1, TPRG1L, TPRKB, TPRN, TPT1, TPX2, TRA2A, TRA2B, TRABD, TRABD-AS1, TRABD2B, TRAF2, TRAF3IP2, TRAF3IP2-AS1, TRAF4, TRAF6, TRAFD1, TRAIP, TRAJ31, TRAJ38, TRAJ8, TRAJ9,
TRAK2, TRAM1, TRAM2, TRAM2-AS1, TRAP1, TRAPPC1, TRAPPC10, TRAPPC12, TRAPPC13, TRAPPC2B, TRAPPC3, TRAPPC4, TRAPPC5, TRAPPC6A, TRAPPC8, TRAPPC9, TRAV38-2DV8, TRBJ1-3, TRBJ1-4, TRBJ1-5, TRBV30, TRBV8-1, TRCR1, TRD-AS1, TRDMT1,
TREX1, TREX2, TRGC1, TRGC2, TRGJP, TRGV11, TRGV9, TRIAP1, TRIB1, TRIB3, TRIM23, TRIM28, TRIM29, TRIM3, TRIM33, TRIM35, TRIM37, TRIM44, TRIM45, TRIM46, TRIM47, TRIM49D2, TRIM5, TRIM51CP, TRIM55,
TRIM56, TRIM60P1Y, TRIM62, TRIM65, TRIM69, TRIM9, TRIO, TRIOBP, TRIP10, TRIP11, TRIP12, TRIP13, TRIP4, TRIP6, TRIR, TRMT1, TRMT10C, TRMT11, TRMT13, TRMT2A, TRMT44, TRMT5, TRMT6, TRMT61A, TRMT61B,
TRMU, TRNAU1AP, TRNT1, TROAP, TRPC4AP, TRPC7, TRPM2, TRPM4, TRPM8, TRPS1, TRPV6, TRUB1, TRUB2, TSACC, TSC1, TSC2, TSC22D1, TSC22D3, TSC22D4, TSEN15, TSEN2, TSEN34, TSEN54, TSFM, TSG101,
TSGA10, TSHZ2, TSKU, TSKU-AS1, TSLIG1, TSLIG2, TSLIG3B, TSLIG3C, TSN, TSNAX, TSNAX-DISC1, TSNAX-DT, TSNAXIP1, TSPAN1, TSPAN10, TSPAN12, TSPAN13, TSPAN14, TSPAN15, TSPAN17, TSPAN19, TSPAN31, TSPAN33, TSPAN4, TSPAN8,
TSPAN9, TSPEAR, TSPEAR-AS1, TSPYL1, TSPYL4, TSR1, TSR2, TSR3, TSSC4, TSSK3, TST, TSTD1, TSTD2, TTBK2, TTC1, TTC12, TTC12-DT, TTC13, TTC14, TTC14-DT, TTC16, TTC17, TTC21A, TTC21B, TTC23,
TTC23L, TTC23L-AS1, TTC28-AS1, TTC3, TTC31, TTC32, TTC33, TTC36-AS1, TTC38, TTC39A-AS1, TTC39B, TTC39C, TTC4, TTC41P, TTC5, TTC6, TTC7A, TTC7B, TTC7B-AS1, TTC8, TTC9C, TTF1, TTF2, TTI1, TTI2,
TTK, TTLL1, TTLL11, TTLL12, TTLL3, TTLL4, TTLL5, TTLL7, TTPAL, TTR, TTYH3, TUBAP10, TUBAP11, TUBAP12, TUBB4B, TUBBP11, TUBBP6, TUBG1, TUBGCP2, TUBGCP3, TUBGCP5, TUBGCP6, TUFM, TUFMP1, TUFT1,
TULP3, TUSC2, TUSC3, TUT1, TUT7, TVP23B, TWF1, TWSG1, TWSG1-DT, TXK, TXLNA, TXLNB, TXLNGY, TXN2, TXNDC11, TXNDC12, TXNDC16, TXNDC17, TXNDC9, TXNIP, TXNL1, TXNL4A, TXNL4B, TXNRD1, TXNRD2,
TYK2, TYMP, TYW1, TYW1B, TYW3, TYW5, TZMP1, U2AF1L4, U2AF2, U2SURP, U2SURP-AS1, U4, U73169.1, UACA, UAP1, UBA1, UBA2, UBA3, UBA5, UBA52, UBA6, UBA6-DT, UBAC1, UBAC2, UBALD1,
UBALD2, UBAP2, UBAP2L, UBB, UBC, UBE2B, UBE2C, UBE2D1, UBE2D2, UBE2D3, UBE2D4, UBE2E2, UBE2E2-DT, UBE2F, UBE2F-SCLY, UBE2G1, UBE2I, UBE2J2, UBE2M, UBE2Q1, UBE2Q2, UBE2S, UBE2T, UBE2V1, UBE2V2,
UBE2W, UBE2Z, UBE3A, UBE3B, UBE3C, UBE4A, UBE4B, UBFD1, UBIAD1, UBL5, UBL7, UBL7-DT, UBLCP1, UBN1, UBOX5, UBP1, UBQLN1, UBQLN1-AS1, UBR1, UBR2, UBR4, UBR5, UBR7, UBTF, UBTFL10,
UBXN1, UBXN10-AS1, UBXN6, UBXN8, UCHL3, UCHL5, UCK1, UCK2, UCKL1, UEVLD, UFD1-AS1, UFM1, UFSP1, UFSP2, UGCG, UGDH, UGDH-AS1, UGGT1, UGGT2, UGP2, UGT2A3, UGT2B10, UGT2B11, UGT2B15, UGT2B17,
UGT2B26P, UGT2B28, UGT2B4, UGT2B7, UGT3A1, UHRF1, UHRF2, UIMC1, ULBP1, ULBP3, ULK2, ULK3, ULK4, UMAD1, UMODL1, UMPS, UNC13B, UNC50, UNC5B, UNC80, UNG, UPF1, UPF3A, UPP2, UQCC1,
UQCC4, UQCC5, UQCC6, UQCR11, UQCRC1, UQCRC2, UQCRFS1-DT, UQCRH, UQCRQ, URB1, URB2, URGCP, URM1, UROD, UROS, USB1, USE1, USF1, USF2, USF3, USP1, USP10, USP12, USP14, USP15,
USP16, USP17L24, USP18, USP19, USP20, USP21, USP22, USP24, USP25, USP28, USP3, USP30, USP32, USP33, USP35, USP36, USP37, USP39, USP4, USP40, USP42, USP43, USP45, USP47, USP48,
USP49, USP5, USP53, USP54, USP6NL, USP8, USP8P1, USP9X, USPL1, UTP11, UTP14C, UTP15, UTP18, UTP23, UTP3, UTRN, UTS2B, UVRAG, UVSSA, UXS1, UXT, VAC14, VAMP1, VAMP3, VAMP4,
VAMP7, VAMP8, VARS2, VASH2, VASP, VAV3, VCF2, VCP, VCPIP1, VCPKMT, VDAC1, VDAC2, VEGFA, VEZF1, VEZT, VGLL4, VILL, VIM, VIM-AS1, VIPR1, VIRMA, VIRMA-DT, VKORC1, VLDLR-AS1, VMA12,
VMA21, VMA22, VMAC, VMP1, VN1R13P, VN1R90P, VN2R10P, VNN2, VNN3P, VOPP1, VPS11, VPS13B, VPS13B-DT, VPS13C, VPS13D, VPS16, VPS18, VPS25, VPS26A, VPS26C, VPS28, VPS29, VPS33A, VPS33B, VPS33B-DT,
VPS35, VPS35L, VPS36, VPS37A, VPS37B, VPS37D, VPS41, VPS45, VPS4A, VPS4B, VPS50, VPS51, VPS52, VPS53, VPS72, VPS8, VPS9D1, VRK1, VRK2, VRTN, VSIG10, VTA1, VTI1A, VTI1B, VTRNA1-1,
VTRNA1-2, VTRNA1-3, VWA2, VWA3A, VWA8, VWA8-AS1, VWC2L, VXN, WAC, WARS1, WARS2, WARS2-AS1, WASF1, WASF2, WASF3, WASHC2A, WASHC2C, WASHC2FP, WASHC3, WASHC4, WASHC5, WASL, WASL-DT, WBP1, WBP11,
WBP2, WBP2NL, WDCP, WDFY1, WDFY2, WDFY3, WDFY3-AS1, WDFY3-AS2, WDHD1, WDPCP, WDR11, WDR11-DT, WDR12, WDR13, WDR18, WDR19, WDR24, WDR25, WDR27, WDR3, WDR31, WDR36, WDR37, WDR4, WDR41,
WDR43, WDR44, WDR45, WDR45B, WDR46, WDR47, WDR48, WDR5, WDR53, WDR55, WDR59, WDR5B, WDR5B-DT, WDR6, WDR62, WDR64, WDR7, WDR70, WDR73, WDR74, WDR75, WDR76, WDR77, WDR81, WDR82,
WDR83, WDR83OS, WDR87, WDR89, WDR90, WDR93, WDTC1, WEE1, WEE2-AS1, WFDC10B, WFDC3, WFDC6, WFS1, WHAMM, WHR1, WHRN, WIPF1-AS1, WIPF2, WIPI1, WIZ, WNK1, WNK2, WNT10A, WNT16, WNT2B,
WNT5A, WRAP53, WRN, WSB2, WTAP, WWC1, WWOX, WWP1, WWP1-AS1, WWTR1, XAB2, XAGE5, XBP1, XDH, XKR4-AS1, XKR9, XNDC1N, XPC, XPNPEP1, XPNPEP3, XPO1, XPO4, XPO6, XPOT, XPOTP1,
XPR1, XRCC2, XRCC3, XRCC4, XRCC5, XRN1, XRN2, XRRA1, XTBD1, XXYLT1, XYLB, YAP1, YARS1, YBEY, YBX1, YBX3, YDJC, YES1, YIF1A, YIF1B, YIPF1, YIPF2, YIPF3, YIPF4, YIPF6,
YJU2, YJU2B, YKT6, YME1L1, YOD1, YPEL1, YPEL2, YPEL5, YRDC, YTHDC1, YTHDC2, YTHDF1, YTHDF2, YWHAQ, YY1, YY1AP1, Y_RNA, Z82244.2, Z93241.1, Z93930.2, Z93930.3, Z98752.4, Z99572.1, ZBED11, ZBED3,
ZBED3-AS1, ZBED5, ZBED5-AS1, ZBED6, ZBED8L, ZBTB1, ZBTB10, ZBTB11, ZBTB12, ZBTB16, ZBTB18, ZBTB20, ZBTB21, ZBTB22, ZBTB25, ZBTB26, ZBTB3, ZBTB35, ZBTB37, ZBTB4, ZBTB40, ZBTB41, ZBTB42, ZBTB44, ZBTB45,
ZBTB48, ZBTB49, ZBTB5, ZBTB6, ZBTB7A, ZBTB7B, ZBTB7C, ZBTB8A, ZBTB9, ZC2HC1A, ZC2HC1C, ZC3H10, ZC3H11A, ZC3H12A, ZC3H12C, ZC3H15, ZC3H18, ZC3H3, ZC3H6, ZC3H7A, ZC3H7B, ZC3HC1, ZCCHC14, ZCCHC17, ZCCHC2,
ZCCHC24, ZCCHC4, ZCCHC7, ZCCHC8, ZCCHC9, ZCRB1, ZDHHC1, ZDHHC11, ZDHHC12, ZDHHC16, ZDHHC18, ZDHHC2, ZDHHC24, ZDHHC3, ZDHHC4, ZDHHC5, ZDHHC6, ZDHHC7, ZDHHC8, ZDHHC8BP, ZDHHC9, ZEB2, ZER1, ZFAND1, ZFAND2A,
ZFAND2A-DT, ZFAND2B, ZFAND3, ZFAND3-DT, ZFAND4, ZFAND5, ZFAND6, ZFAS1, ZFAT, ZFHX2, ZFHX3, ZFHX3-AS1, ZFHX4-AS1, ZFP1, ZFP14, ZFP30, ZFP36L1, ZFP36L2, ZFP41, ZFP82, ZFP91, ZFPL1, ZFPM2, ZFR, ZFTRAF1,
ZFYVE21, ZFYVE26, ZG16B, ZGPAT, ZGRF1, ZHX1, ZHX1-C8orf76, ZIC3, ZIC4, ZIK1, ZKSCAN1, ZKSCAN2, ZKSCAN2-DT, ZKSCAN4, ZKSCAN5, ZMAT2, ZMAT3, ZMIZ1, ZMIZ1-AS1, ZMIZ2, ZMPSTE24, ZMYM2, ZMYM3, ZMYM4, ZMYM5,
ZMYM6, ZMYND11, ZMYND19, ZMYND8, ZNF10, ZNF106, ZNF12, ZNF132, ZNF133, ZNF136, ZNF138, ZNF140, ZNF141, ZNF142, ZNF143, ZNF143-AS1, ZNF146, ZNF148, ZNF160, ZNF165, ZNF17, ZNF174, ZNF18, ZNF185, ZNF189,
ZNF195, ZNF2, ZNF200, ZNF202, ZNF205, ZNF207, ZNF211, ZNF212, ZNF213, ZNF213-AS1, ZNF214, ZNF217, ZNF219, ZNF22, ZNF225, ZNF225-AS1, ZNF23, ZNF232, ZNF232-AS1, ZNF233, ZNF236, ZNF24, ZNF250, ZNF251, ZNF252P,
ZNF254, ZNF256, ZNF26, ZNF260, ZNF263, ZNF264, ZNF268, ZNF271P, ZNF273, ZNF274, ZNF276, ZNF277, ZNF280D, ZNF281, ZNF282, ZNF286A, ZNF287, ZNF296, ZNF3, ZNF300, ZNF302, ZNF304, ZNF317, ZNF319, ZNF324,
ZNF326, ZNF331, ZNF335, ZNF337, ZNF34, ZNF341, ZNF341-AS1, ZNF345, ZNF346, ZNF35, ZNF350, ZNF354A, ZNF362, ZNF365, ZNF367, ZNF383, ZNF384, ZNF391, ZNF394, ZNF397, ZNF398, ZNF407, ZNF407-AS1, ZNF408, ZNF410,
ZNF414, ZNF416, ZNF418, ZNF419, ZNF420, ZNF425, ZNF426, ZNF426-DT, ZNF430, ZNF431, ZNF432, ZNF433, ZNF433-AS1, ZNF438, ZNF44, ZNF441, ZNF442, ZNF443, ZNF444, ZNF445, ZNF446, ZNF449, ZNF460, ZNF460-AS1, ZNF461,
ZNF471, ZNF484, ZNF487, ZNF488, ZNF490, ZNF493, ZNF500, ZNF503, ZNF503-AS2, ZNF507, ZNF510, ZNF511, ZNF511-PRAP1, ZNF513, ZNF514, ZNF517, ZNF519, ZNF524, ZNF527, ZNF529, ZNF529-AS1, ZNF530, ZNF532, ZNF540, ZNF543,
ZNF544, ZNF547, ZNF548, ZNF549, ZNF550, ZNF552, ZNF555, ZNF558, ZNF559, ZNF559-ZNF177, ZNF561, ZNF561-AS1, ZNF562, ZNF563, ZNF564, ZNF565, ZNF566, ZNF566-AS1, ZNF568, ZNF569, ZNF56P, ZNF57, ZNF570, ZNF574, ZNF576,
ZNF579, ZNF580, ZNF581, ZNF583, ZNF584, ZNF585B, ZNF586, ZNF587B, ZNF589, ZNF594, ZNF595, ZNF596, ZNF599, ZNF605, ZNF608, ZNF609, ZNF610, ZNF611, ZNF613, ZNF614, ZNF621, ZNF622, ZNF623, ZNF624, ZNF625,
ZNF627, ZNF628, ZNF644, ZNF646, ZNF652, ZNF652-AS1, ZNF653, ZNF654, ZNF66, ZNF668, ZNF669, ZNF672, ZNF677, ZNF678, ZNF680, ZNF682, ZNF687, ZNF687-AS1, ZNF689, ZNF691, ZNF691-DT, ZNF692, ZNF692-DT, ZNF695, ZNF696,
ZNF697, ZNF699, ZNF7, ZNF70, ZNF703, ZNF704, ZNF706, ZNF714, ZNF717, ZNF718, ZNF721, ZNF724, ZNF726, ZNF736, ZNF74, ZNF740, ZNF746, ZNF749, ZNF75A, ZNF75D, ZNF76, ZNF764, ZNF766, ZNF767P, ZNF768,
ZNF77, ZNF770, ZNF773, ZNF774, ZNF775, ZNF778, ZNF778-DT, ZNF782, ZNF787, ZNF789, ZNF79, ZNF790, ZNF790-AS1, ZNF791, ZNF793, ZNF793-AS1, ZNF799, ZNF8, ZNF8-DT, ZNF8-ERVK3-1, ZNF800, ZNF805, ZNF808, ZNF813, ZNF814,
ZNF816, ZNF816-ZNF321P, ZNF821, ZNF823, ZNF829, ZNF830, ZNF833P, ZNF837, ZNF839, ZNF841, ZNF844, ZNF85, ZNF850, ZNF850-DT, ZNF860, ZNF865, ZNF875, ZNF879, ZNF888, ZNF891, ZNF892, ZNF91, ZNFX1, ZNG1A, ZNG1E,
ZNHIT2, ZNHIT3, ZNHIT6, ZNRD2, ZP1, ZP2, ZRANB2, ZRANB2-DT, ZRANB3, ZSCAN16, ZSCAN16-AS1, ZSCAN18, ZSCAN20, ZSCAN21, ZSCAN22, ZSCAN23, ZSCAN25, ZSCAN30, ZSCAN32, ZSCAN5A, ZSCAN5A-AS1, ZSCAN9, ZSWIM1, ZSWIM3, ZSWIM4,
ZSWIM5, ZSWIM6, ZSWIM8, ZW10, ZWILCH, ZWINT, ZYG11A, ZZEF1, ZZZ3
